# hsa-miR-18a

Organism: Homo sapiens
Source: Harmonizome dataset TargetScan Predicted Conserved microRNA Targets
Set type: microRNA
Association: target gene-microRNA associations predicted using conserved miRNA seed sequences
Measurement: association by computational motif search

microRNA 18a. microRNAs (miRNAs) are short (20-24 nt) non-coding RNAs that are involved in post-transcriptional regulation of gene expression in multicellular organisms by affecting both the stability and translation of mRNAs. miRNAs are transcribed by RNA polymerase II as part of capped and polyadenylated primary transcripts (pri-miRNAs) that can be either protein-coding or non-coding. The primary transcript is cleaved by the Drosha ribonuclease III enzyme to produce an approximately 70-nt stem-loop precursor miRNA (pre-miRNA), which is further cleaved by the cytoplasmic Dicer ribonuclease to generate the mature miRNA and antisense miRNA star (miRNA*) products. The mature miRNA is incorporated into a RNA-induced silencing complex (RISC), which recognizes target mRNAs through imperfect base pairing with the miRNA and most commonly results in translational inhibition or destabilization of the target mRNA. The RefSeq represents the predicted microRNA stem-loop. [provided by RefSeq, Sep 2009] (NCBI Entrez Gene Database, 406953)

Genes (275):
FAM3C, ZNF367, FGF1, ERI1, DICER1, HEATR5A, PHC3, EPB41L1, HSF5, PHF20L1, FBXL3, ATM, HLF, CREBL2, MAP3K1, MAP7D1, THBD, TRAPPC8, GIGYF1, PARD6B, SH3BP4, HMBOX1, KCNH7, TMEM170B, PATJ,
ATXN1, ZCCHC3, NEDD9, BRWD1, RAB11FIP2, KCNA1, VMA21, PTP4A3, LRRFIP1, NCOA1, MYLK, MAPK4, TIMCC, XYLT2, DAAM2, BEND3, DDX18, GCLC, SMAP2, IRF2, SLC50A1, INPPL1, ZFP62, ETV6, SOX6,
ABTB2, PDE4D, ELOVL1, NEDD4, ADD3, HIF1A, CNTNAP1, KLHL20, TLL2, C22orf31, KPNA6, HMGCS1, TBPL1, CCN2, PDZD2, MBOAT2, FRYL, PTGFRN, RUNX1, ORAI3, RNF4, TTPAL, CIMIP2B, DIRAS2, ANKRD13C,
KIAA0513, HSF2, NEO1, XYLT1, KCNJ2, SORBS2, UBTD2, SMAD2, RABGAP1, FRS2, PSD3, BTG3, RORA, FNBP1, FNDC3B, SLC12A6, TNFAIP3, HCFC2, MACIR, OLFML2B, CDK19, PHF19, NOTCH2, UHMK1, CEMIP2,
CLCC1, ATXN1L, ASXL2, OSBP2, NXT2, BRWD3, PKNOX1, EXPH5, KDM5B, GNPDA2, ENDOD1, THBS1, ENC1, LSM14B, LMO4, F3, IGF1, RAB5C, FOXH1, USP24, HEG1, AEBP2, MBNL1, PHF2, TWF1,
FCHSD2, MDGA1, TRIOBP, ZCCHC4, SIX3, ATP13A1, CEP85L, SUCO, KCMF1, SMARCC2, DIP2C, NRG1, FAM229B, TMEM248, OTX1, NR1H2, PSME3IP1, FBXO28, STK4, TEX2, RAB22A, TENM3, CDK2, CCND2, BHLHE22,
NACC1, SIM2, ZCCHC24, TPM3, MARCHF5, SAR1A, RGS4, CLIP3, SLC6A6, SIK3, ATXN7L1, NDFIP1, MEF2D, TENM4, UNG, PDE1B, CLCN4, CCDC88A, IGF2BP2, ZBTB4, YWHAB, SNRK, CRIM1, ESR1, DOCK4,
FOSL2, AKR1D1, ADAMTS9, NOS1, TRIB2, YBX3, KLHL3, HTR1D, PIAS3, ALCAM, DPP10, ZNF280C, SLC35E1, ZSCAN30, ATP8A1, C1orf21, KCTD16, CACNB3, LAT, ZBTB47, PAPPA, KIT, SEC14L3, UBE2Z, CSRNP3,
MAP3K20, CTDSPL, RIMKLA, SH3KBP1, TRIM2, SYNCRIP, SATB1, HMG20B, ROBO2, KDM2A, INO80D, NIPAL3, TAOK1, LIF, OCRL, FGFR3, MYO1C, CORO2A, NREP, KHDC4, CDH6, NCOA2, LIN28A, CADM2, TNRC6B,
EHMT1, LIN54, UQCRB, ANKRD50, BBX, JAKMIP3, ADAT2, ANK3, ISM1, MAPK1IP1L, OSTM1, NUFIP2, NAA50, CAMKK2, CANX, NFAT5, FAM216B, NR3C1, RASAL2, STAM2, KLHL15, PRTG, RCOR1, PLEKHA6, RLIM,
SLC1A2, HIPK2, ZNF704, AGPAT3, TLL1, LPP, ZC3H12C, FKBP5, NACC2, JMY, ZBTB44, UBE2G1, IGSF3, GIGYF2, DCTN5, POU2F1, MTF1, SMG1, NKTR, ANKRD52, ZNF275, KIF3B, NAV1, DSC3, ZNF618

Link: http://www.targetscan.org/cgi-bin/targetscan/vert_70/targetscan.cgi?mirg=hsa-miR-18a
